Organism: Rattus norvegicus
Source: Alliance of Genome Resources disease annotations
Evidence codes: IEA electronic annotation

Associated genes (1):
- Sik1 (salt-inducible kinase 1): implicated via orthology, IEA based on SIK1 (Hsa)

Disease: developmental and epileptic encephalopathy 30
A developmental and epileptic encephalopathy characterized by onset in the first few months of life of refractory seizures andseverely impaired or absent developmental progress that has material basis in heterozygous mutation in the SIK1 gene on chromosome 21q22.
Identifier: DOID:0080465
Synonyms: DEE30; early infantile epileptic encephalopathy 30; EIEE30
Parent terms: is a early infantile epileptic encephalopathy; is a autosomal dominant disease; is a developmental and epileptic encephalopathy
